synchronous second division early emb WBPhenotype:0001123
Caenorhabditis elegans, WormEnrichr library Phenotypes WormBase 2018

Set type: genes associated with a phenotype

Genes (21):
air-1, atad-3, cogc-6, cye-1, cyp-31A2, dao-5, gpr-1, gpr-2, hel-1, lin-5, lrg-1, lrr-1, math-33, mex-6, npp-1, par-1, par-5, puf-3, rsa-1, taf-5, zyg-11
